GO term: AV node cell action potential
Species: Macaca mulatta
Database: Gene Ontology annotations
Description: An action potential that occurs in an atrioventricular node cardiac muscle cell.
Identifier: GO:0086016
Synonyms: atrioventricular node cardiac muscle cell action potential; AV node cardiac muscle cell action potential
Parent terms: is a cardiac muscle cell action potential; part of AV node cell to bundle of His cell signaling
Child terms with annotated genes: membrane depolarization during AV node cell action potential (4)
Aspect: biological process
Evidence codes: IEA electronic annotation

Genes annotated directly: involved in, IEA (5):
SCN4B, SCN8A, SCN9A, SCN10A, SCN5A

Further genes annotated to more specific terms (3):
CACNA1C, CACNB2, TRPM4
